Organism: Macaca mulatta
Source: Gene Ontology annotations
Aspect: molecular function
Evidence codes: IBA biological aspect of ancestor

Genes annotated directly (3):
- PDYN (prodynorphin): enables, IBA
- PENK (proenkephalin): enables, IBA
- PNOC (prepronociceptin): enables, IBA

GO term: opioid peptide activity
Naturally occurring peptide that is an opioid (any non-alkaloid having an opiate-like effect that can be reversed by naloxone or other recognized morphine antagonist). These include Leu- and Met-enkephalin, dynorphin and neoendorphin, alpha, beta, gamma and delta endorphins formed from beta-lipotropin, various pronase-resistant peptides such as beta casamorphin, and other peptides whose opiate-like action seems to be indirect.
Identifier: GO:0001515
Parent terms: is a receptor ligand activity
